NFE2 (nuclear factor, erythroid 2)
Homo sapiens, ChEA3 tissue library, fibroblast

Content: genes co-expressed with the factor in samples of this tissue

Co-expressed genes (300):
AGGF1P1, RP13-254B10.1, RP5-1042K10.12, RP11-553K23.2, RP11-453E17.4, RP11-702F3.2, OR1N2, AGGF1P2, DASS-312M4.10, DAMA-236L13.19, ADAM20, RPEP2, RHOT1P2, RP5-998G20.1, RP11-630D6.1, ZNF815P, CACNG6, RP5-1132H15.3, AC079809.2, RP11-302F12.4, LY6G6D, ST13P16, RPL36AP10, ZNF547, GYG1P2,
ELL3, SNRPCP1, CR848007.5, CR769776.3, NDUFB4P4, RP11-336N8.2, RP11-651P23.2, FXYD2, AP000936.5, GPR179, AC097359.2, RPL21P136, NFIB, RP11-1110J8.1, RP11-447H19.2, MRPS10P2, CENPCP1, UTY, ABCA4, RP11-471G13.2, PDCL3P4, IGLL3P, RP11-446P9.1, RP3-399J4.4, ASS1P4,
PRUNE1P1, VDAC1P13, RPS3AP32, RP11-115A15.4, PMPCAP1, CTSLP4, ZNF433, ZNF671, CTSLP6, CPA3, VIPR1, RP11-557J10.3, RP11-86K22.1, ANKRD36BP1, RP11-571F15.2, KRABD5P1, RP1-232L24.4, RP1-203P18.1, BNIP3P5, CCNB1IP1P3, RP1-180M12.1, RP11-32B5.5, RP11-560I19.2, SNRPCP20, TOMM22P3,
MTND5P18, RP1-172N19.4, LITAF, TMEM31, AC015688.3, RP11-344N17.6, F12, CEACAMP3, RP11-364M6.1, EXTL2P1, NMD3P1, CDK2AP2P1, CLEC4A, RP11-439I14.1, FDPSP7, RP11-93I21.2, CTC-235G5.2, PAICSP3, RP11-1319K7.1, RP11-195E2.2, TUBBP10, RAB41, RP11-363I22.3, PLCZ1, ANXA4,
RP4-612B18.3, DDX50P2, PNPT1P1, DPPA2P1, MED14P1, RP11-332L8.1, C10orf95, OSTCP6, ZP1, CYP3A7, NUP210L, RP11-168A11.4, TATDN1P1, HMGB1P29, ALOXE3, DIXDC1, BDP1P, FCGR1CP, GK2, SIGLEC16, GLYATL1P1, MADCAM1, ARPC3P2, LIM2, RP11-569G9.7,
SLC25A36P1, RP11-397P13.7, BDH2P1, RSPRY1, APOOP4, RPL23AP25, HCG4P3, RAD23BP2, RP11-413E6.11, HAUS1P2, UBE2Q2P6, HTR3E, GOLGA6B, OSTCP4, AC007279.2, EIF4A1P3, SLC38A8, LRIT2, AL138706.1, RPL7AP2, GUCA2B, RP1-199J3.5, RP11-589F4.2, AC083863.5, OR4C14P,
IFNWP18, VN1R9P, CTD-2564P9.3, IGKV1-37, RP11-813N20.2, IGHV3-57, OR4A18P, AC062016.3, MAGEA7P, FAM90A5, RP11-983G14.2, RP11-810K23.10, AC016907.2, OR4C9P, IGHEP1, C7orf33, KRTAP12-2, BECN1P2, OR10T2, CH507-236L23.4, OR6C74, OR4A46P, OR5L2, TARS2P1, PRSS58,
CT45A2, AC079776.6, ZNF209P, OR52E6, CTD-2343P13.1, RP3-492P14.2, ANKRD26P2, OR13C8, RP11-127H13.1, AC073135.8, CICP6, OR7E8P, OR4V1P, UGT2B25P, MTCYBP20, IGHV3-42, MGAT2P2, OR4D11, AC092646.1, RP11-638L3.2, CLDN25, TSPY10, USP17L18, RP13-977E11.1, ANHX,
BRAFP1, AGGF1P4, ZNF285CP, RP11-554D14.1, RP11-983G14.5, AC006022.4, FAM90A6P, OR11H4, FAM90A14, AC012075.1, RAC1P8, RP1-272E8.2, RP11-61D1.3, CCDC166, GLYATL3, RP11-266I3.9, RP11-500M10.1, RP4-555N2.4, WBP1LP1, IGHV1OR15-3, RP11-60C6.3, OR4G1P, OR1X5P, RP11-646J21.7, KRTAP4-6,
AC016908.1, RP11-59E19.3, MAGEB16, CRYAA, RPSAP32, OR4A43P, OR6B2, CYP11B2, KRTAP10-5, RP11-91K8.4, OR7E25P, GTF2IP3, RP11-775A1.2, TRIM43CP, DUX4L20, DUX4L22, DUX4L23, DUX4L24, EIF2AP4, RP11-402P6.15, CSHL1, DUX4L25, OIT3, GCSHP1, RP11-368M16.10,
VN1R96P, OR2M5, CEACAM18, CBLN4, SLITRK2, OR5M8, MTND2P11, SPATA31D2P, RNASE9, FNDC3CP, GSTA7P, OR4K1, AP001425.14, TNP2, RP11-81M19.1, SALL4P2, AC007115.3, SSU72L2, OR9A1P, IL22RA2, THAP12P5, NXNP1, HM190170.1, NKX6-3, DSCR4,
FGF3, AGGF1P5, RP11-68L18.2, MTND4P34, CDC42P3, RP11-90K18.1, GHC-602D8.2, RP11-659P15.2, AE000658.25, RP11-321E2.8, OR1G1, OTUD7A, RP1-13D10.5, PRR13P2, CLDN17, CTC-344H19.6, SPPL2C, STATH, RP11-536C10.20, RP11-382F24.1, OR9L1P, RP11-1360M22.2, OR2M4, UGT2A3, EFCAB6
